Phenotype: Asthma
Species: Homo sapiens
Database: Human Phenotype Ontology gene annotations
Description: Asthma is characterized by increased responsiveness of the tracheobronchial tree to multiple stimuli, leading to narrowing of the air passages with resultant dyspnea, cough, and wheezing.
Identifier: HP:0002099
Synonyms: Bronchial asthma
Parent terms: is a Abnormal respiratory system physiology; is a Immunologic hypersensitivity
Child terms with annotated genes: Aspirin-induced asthma (2); Status asthmaticus (1)

Genes with this phenotype in their diseases (184):
- ADA: severe combined immunodeficiency, autosomal recessive, T cell-negative, B cell-negative, NK cell-negative, due to adenosine deaminase deficiency (OMIM:102700)
- ADAMTSL2: Geleophysic dysplasia (ORPHA:2623, frequent)
- AFF4: Cognitive impairment-coarse facies-heart defects-obesity-pulmonary involvement-short stature-skeletal dysplasia syndrome (ORPHA:444077, occasional)
- AGR2: respiratory infections, recurrent, and failure to thrive with or without diarrhea (OMIM:620233, 1/13)
- ALDH3A2: Sjögren-Larsson syndrome (ORPHA:816, very rare)
- ALG9 (ALG9 alpha-1,2-mannosyltransferase): ALG9-congenital disorder of glycosylation (OMIM:608776, 1/1); ALG9-CDG (ORPHA:79328, occasional)
- ALMS1: Alstrom syndrome (OMIM:203800)
- ALOX5: inherited susceptibility to asthma (OMIM:600807)
- AMOTL1: craniofaciocardiohepatic syndrome (OMIM:621192, 1/1)
- ARL6: Bardet-Biedl syndrome 1 (OMIM:209900); Bardet-Biedl syndrome (ORPHA:110, occasional)
- ARSL: Brachytelephalangic chondrodysplasia punctata (ORPHA:79345, occasional)
- ARVCF: 22q11.2 deletion syndrome (ORPHA:567, occasional)
- BBIP1: Bardet-Biedl syndrome (ORPHA:110, occasional)
- BBS1: Bardet-Biedl syndrome 1 (OMIM:209900); Bardet-Biedl syndrome (ORPHA:110, occasional)
- BBS10: Bardet-Biedl syndrome (ORPHA:110, occasional)
- BBS12 (Bardet-Biedl syndrome 12): Bardet-Biedl syndrome (ORPHA:110, occasional)
- BBS2: Bardet-Biedl syndrome (ORPHA:110, occasional)
- BBS4: Bardet-Biedl syndrome (ORPHA:110, occasional)
- BBS5: Bardet-Biedl syndrome (ORPHA:110, occasional)
- BBS7: Bardet-Biedl syndrome (ORPHA:110, occasional)
- BBS9: Bardet-Biedl syndrome (ORPHA:110, occasional)
- BCL11B: intellectual developmental disorder with speech delay, dysmorphic facies, and t-cell abnormalities (OMIM:618092, 7/12)
- CARD10: immunodeficiency 89 and autoimmunity (OMIM:619632, 2/2)
- CARD11: immunodeficiency 11b with atopic dermatitis (OMIM:617638, 5/8)
- CARMIL2: severe combined immunodeficiency due to CARMIL2 deficiency (OMIM:618131, 8/17)
- CASP8: autoimmune lymphoproliferative syndrome type 2B (OMIM:607271, 2/2)
- CCDC28B: Bardet-Biedl syndrome 1 (OMIM:209900)
- CCL11: inherited susceptibility to asthma (OMIM:600807)
- CD274: infantile onset multisystem autoimmune disease 5 (OMIM:621235, 1/2)
- CDC42BPB: Chilton-Okur-Chung neurodevelopmental syndrome (OMIM:619841, 1/14)
- CDKN1C (cyclin dependent kinase inhibitor 1C): Silver-Russell syndrome due to a point mutation (ORPHA:397590, occasional)
- CDON: Microform holoprosencephaly (ORPHA:280200, occasional)
- CDSN: peeling skin syndrome 1 (OMIM:270300, 1/4)
- CEACAM3 (CEA cell adhesion molecule 3): Cystic fibrosis (ORPHA:586, occasional)
- CEACAM6: Cystic fibrosis (ORPHA:586, occasional)
- CEP19 (centrosomal protein 19): Bardet-Biedl syndrome (ORPHA:110, occasional)
- CEP290: Bardet-Biedl syndrome (ORPHA:110, occasional)
- CFAP418 (cilia and flagella associated protein 418): Bardet-Biedl syndrome (ORPHA:110, occasional)
- CFAP54 (cilia and flagella associated protein 54): primary ciliary dyskinesia 54 (OMIM:621125, 1/1)
- CFTR: cystic fibrosis (OMIM:219700); Cystic fibrosis (ORPHA:586, occasional)
- CIROZ: visceral heterotaxy 14 (OMIM:621080, 1/1)
- CLCA4: Cystic fibrosis (ORPHA:586, occasional)
- COMT: 22q11.2 deletion syndrome (ORPHA:567, occasional)
- COX4I2: Exocrine Pancreatic Insufficiency, Dyserythropoietic Anemia, and Calvarial Hyperostosis (OMIM:612714, 4/5)
- CREBBP: Rubinstein-Taybi syndrome due to 16p13.3 microdeletion (ORPHA:353281, very rare); Rubinstein-Taybi syndrome due to CREBBP mutations (ORPHA:353277, very rare)
- CRIPTO: Microform holoprosencephaly (ORPHA:280200, occasional)
- DCTN4: Cystic fibrosis (ORPHA:586, occasional)
- DDX41: DDX41-related hematologic malignancy predisposition syndrome (OMIM:616871)
- DISP1 (dispatched RND transporter family member 1): Microform holoprosencephaly (ORPHA:280200, occasional)
- DLL1: Microform holoprosencephaly (ORPHA:280200, occasional)
- DOCK8: combined immunodeficiency due to DOCK8 deficiency (OMIM:243700, 58/108); Combined immunodeficiency due to DOCK8 deficiency (ORPHA:217390, very frequent)
- DPP9: hatipoglu immunodeficiency syndrome (OMIM:620331, 2/4)
- EDNRA: Cystic fibrosis (ORPHA:586, occasional)
- ELOVL4: ichthyosis, spastic quadriplegia, and impaired intellectual development (OMIM:614457, occasional)
- EP300: Rubinstein-Taybi syndrome due to EP300 haploinsufficiency (ORPHA:353284, very rare)
- ERCC2: trichothiodystrophy 1, photosensitive (OMIM:601675)
- ERI1: spondyloepimetaphyseal dysplasia, Guo-Campeau type (OMIM:620663, 2/2)
- FBN1: Geleophysic dysplasia (ORPHA:2623, frequent)
- FBXO11: intellectual developmental disorder with dysmorphic facies and behavioral abnormalities (OMIM:618089, 1/20)
- FCGR2A: cystic fibrosis (OMIM:219700)
- FGF8: Microform holoprosencephaly (ORPHA:280200, occasional)
- FGFR1: Microform holoprosencephaly (ORPHA:280200, occasional)
- FLG: autosomal dominant ichthyosis vulgaris (OMIM:146700, frequent)
- FOXH1: Microform holoprosencephaly (ORPHA:280200, occasional)
- FOXP2: 7q31 microdeletion syndrome (ORPHA:251061, occasional)
- GAS1: Microform holoprosencephaly (ORPHA:280200, occasional)
- GCLC: Cystic fibrosis (ORPHA:586, occasional)
- GGT1: gamma-glutamyl transpeptidase deficiency (OMIM:231950, 1/2)
- GINS3: Meier-Gorlin syndrome 9 (OMIM:621512, 3/7)
- GLI2: Microform holoprosencephaly (ORPHA:280200, occasional)
- GNB1: intellectual developmental disorder, autosomal dominant 42 (OMIM:616973, 1/13)
- GNB2: neurodevelopmental disorder with hypotonia and dysmorphic facies (OMIM:619503, 1/12)
- GP1BA: Bernard-Soulier syndrome (ORPHA:274, very rare)
- GP1BB: Bernard-Soulier syndrome (ORPHA:274, very rare); 22q11.2 deletion syndrome (ORPHA:567, occasional)
- GP9: Bernard-Soulier syndrome (ORPHA:274, very rare)
- GRHL2: nail and teeth abnormalities-marginal palmoplantar keratoderma-oral hyperpigmentation syndrome (OMIM:616029, 3/6)
- GSTM3: Cystic fibrosis (ORPHA:586, occasional)
- GUK1: mitochondrial DNA depletion syndrome-21 (OMIM:621071, 1/1)
- HFE: Cystic fibrosis (ORPHA:586, occasional)
- HIRA: 22q11.2 deletion syndrome (ORPHA:567, occasional)
- HLA-G: inherited susceptibility to asthma (OMIM:600807)
- HMGA2: Silver-Russell syndrome due to a point mutation (ORPHA:397590, occasional)
- HMOX1: Cystic fibrosis (ORPHA:586, occasional)
- HNMT (histamine N-methyltransferase): inherited susceptibility to asthma (OMIM:600807)
- IDS: mucopolysaccharidosis type 2 (OMIM:309900)
- IFT172: Bardet-Biedl syndrome 20 (OMIM:619471, 1/2); Bardet-Biedl syndrome (ORPHA:110, occasional)
- IFT27: Bardet-Biedl syndrome (ORPHA:110, occasional)
- IFT56: biliary, renal, neurologic, and skeletal syndrome (OMIM:619534, 1/6)
- IFT74: Bardet-Biedl syndrome (ORPHA:110, occasional)
- IGF2: Silver-Russell syndrome due to a point mutation (ORPHA:397590, occasional)
- IGHG2: Recurrent infections associated with rare immunoglobulin isotypes deficiency (ORPHA:183675, frequent)
- IGKC: Recurrent infections associated with rare immunoglobulin isotypes deficiency (ORPHA:183675, frequent)
- IL13: inherited susceptibility to asthma (OMIM:600807)
- IL6ST: hyper-IgE recurrent infection syndrome 4A, autosomal dominant (OMIM:619752, 8/12); immunodeficiency 94 with autoinflammation and dysmorphic facies (OMIM:619750, 1/1)
- IPO8: VISS syndrome (OMIM:619472, 4/12); Loeys-Dietz syndrome (ORPHA:60030, frequent)
- ITPR3: immunodeficiency 133 (OMIM:621254, 2/2)
- JAK1: autoinflammation, immune dysregulation, and eosinophilia (OMIM:618999, 1/1)
- JMJD1C: 22q11.2 deletion syndrome (ORPHA:567, occasional)
- KCNN4: Cystic fibrosis (ORPHA:586, occasional)
- KDM6B: neurodevelopmental disorder with coarse facies and mild distal skeletal abnormalities (OMIM:618505, 2/2)
- LIFR: Stüve-Wiedemann syndrome (ORPHA:3206, frequent)
- LIG4: DNA ligase IV deficiency (OMIM:606593, 1/1)
- LMX1B: 9q33.3q34.11 microdeletion syndrome (ORPHA:495818, frequent)
- LRBA: combined immunodeficiency due to LRBA deficiency (OMIM:614700, 1/5)
- LRRC7 (leucine rich repeat containing 7): autosomal dominant intellectual developmental disorder 77 (OMIM:621415, 3/3)
- LTBP3: Geleophysic dysplasia (ORPHA:2623, frequent)
- LYN: autoinflammatory disease, systemic, with vasculitis (OMIM:620376, 1/1)
- LZTFL1: Bardet-Biedl syndrome (ORPHA:110, occasional)
- MIA3: odontochondrodysplasia 2 with hearing loss and diabetes (OMIM:619269, 4/4)
- MIF: Cystic fibrosis (ORPHA:586, occasional)
- MKKS (MKKS centrosomal shuttling protein): Bardet-Biedl syndrome (ORPHA:110, occasional)
- MKS1: Bardet-Biedl syndrome (ORPHA:110, occasional)
- MTOR: Macrocephaly-intellectual disability-neurodevelopmental disorder-small thorax syndrome (ORPHA:457485, occasional)
- MUC7: inherited susceptibility to asthma (OMIM:600807)
- NEK9: ARTHROGRYPOSIS, PERTHES DISEASE, AND UPWARD GAZE PALSY (OMIM:614262, 3/3)
- NFKB2: immunodeficiency, common variable, 10 (OMIM:615577, 4/4)
- NKX2-1: Brain-lung-thyroid syndrome (ORPHA:209905, very rare); brain-lung-thyroid syndrome (OMIM:610978, occasional)
- NOD2: YAO SYNDROME (OMIM:617321)
- NODAL (nodal growth differentiation factor): Microform holoprosencephaly (ORPHA:280200, occasional)
- NPHP1 (nephrocystin 1): Bardet-Biedl syndrome (ORPHA:110, occasional)
- ODAD3: primary ciliary dyskinesia 30 (OMIM:616037)
- ODC1: Global developmental delay-alopecia-macrocephaly-facial dysmorphism-structural brain anomalies syndrome (ORPHA:544488, occasional)
- OSBPL2: dyschromatosis, ichthyosis, deafness, and atopic disease (OMIM:621400, 2/2)
- PEPD: prolidase deficiency (OMIM:170100, 7/23)
- PEX5: rhizomelic chondrodysplasia punctata type 5 (OMIM:616716, 2/4)
- PGM3 (phosphoglucomutase 3): PGM3-CDG (ORPHA:443811, occasional); immunodeficiency 23 (OMIM:615816, 2/8)
- PLAG1: Silver-Russell syndrome due to a point mutation (ORPHA:397590, occasional)
- PLCG2: familial cold autoinflammatory syndrome 3 (OMIM:614468, 9/21)
- PTCH1: Microform holoprosencephaly (ORPHA:280200, occasional)
- PTGER2 (prostaglandin E receptor 2): asthma, nasal polyps, and aspirin intolerance (OMIM:208550)
- RELB: immunodeficiency 53 (OMIM:617585, 1/3)
- RFX7: intellectual developmental disorder, autosomal dominant 71, with behavioral abnormalities (OMIM:620330, 1/14)
- RIC1: Catifa syndrome (OMIM:618761, 5/8)
- RNU6ATAC: Mendez-Johnson immunoneurologic syndrome (OMIM:621585, 1/1)
- RREB1: 22q11.2 deletion syndrome (ORPHA:567, occasional)
- SCAPER: Bardet-Biedl syndrome (ORPHA:110, occasional)
- SCGB3A2: inherited susceptibility to asthma (OMIM:600807)
- SCLT1: Bardet-Biedl syndrome (ORPHA:110, occasional)
- SCN4A: Myotonia permanens (ORPHA:99735, occasional)
- SDCCAG8: Bardet-Biedl syndrome (ORPHA:110, occasional)
- SDHD: Carcinoid syndrome (ORPHA:100093, occasional)
- SEC24C: 22q11.2 deletion syndrome (ORPHA:567, occasional)
- SERPINA1: Alpha-1-antitrypsin deficiency (ORPHA:60, occasional); Cystic fibrosis (ORPHA:586, occasional)
- SHH (sonic hedgehog signaling molecule): Microform holoprosencephaly (ORPHA:280200, occasional)
- SIK3 (SIK family kinase 3): spondyloepimetaphyseal dysplasia, Krakow type (OMIM:618162, 2/2)
- SIX3: Microform holoprosencephaly (ORPHA:280200, occasional)
- SLC11A1: Cystic fibrosis (ORPHA:586, occasional)
- SLC26A9: Cystic fibrosis (ORPHA:586, occasional)
- SLC27A4: ichthyosis prematurity syndrome (OMIM:608649, 6/23)
- SLC6A14 (solute carrier family 6 member 14): Cystic fibrosis (ORPHA:586, occasional)
- SLC9A3 (solute carrier family 9 member A3): Cystic fibrosis (ORPHA:586, occasional)
- SMAD2 (SMAD family member 2): Loeys-Dietz syndrome (ORPHA:60030, frequent)
- SMAD3: Loeys-Dietz syndrome (ORPHA:60030, frequent)
- SPINK5: Netherton syndrome (OMIM:256500, 20/62); Netherton syndrome (ORPHA:634, frequent)
- STAT6: hyper-IgE syndrome 6, autosomal dominant, with recurrent infections (OMIM:620532, 11/16)
- STX1A: Cystic fibrosis (ORPHA:586, occasional)
- STXBP1: 9q33.3q34.11 microdeletion syndrome (ORPHA:495818, frequent)
- SUFU: Microform holoprosencephaly (ORPHA:280200, occasional)
- TALDO1: transaldolase deficiency (OMIM:606003)
- TBCK: TBCK-related encephalopathy-severe hypotonia-craniofacial dysmorphism syndrome (ORPHA:488632, very rare)
- TBX1: 22q11.2 deletion syndrome (ORPHA:567, occasional); DiGeorge syndrome (OMIM:188400, 10/78)
- TBX21: immunodeficiency 88 (OMIM:619630, 1/1); asthma, nasal polyps, and aspirin intolerance (OMIM:208550)
- TGFB1: cystic fibrosis (OMIM:219700); Cystic fibrosis (ORPHA:586, occasional)
- TGFB2: Loeys-Dietz syndrome (ORPHA:60030, frequent)
- TGFB3: Loeys-Dietz syndrome (ORPHA:60030, frequent)
- TGFBR1 (transforming growth factor beta receptor 1): Loeys-Dietz syndrome (ORPHA:60030, frequent)
- TGFBR2: Loeys-Dietz syndrome (ORPHA:60030, frequent)
- TGIF1 (TGFB induced factor homeobox 1): Microform holoprosencephaly (ORPHA:280200, occasional)
- TM2D3: neurocardiorenal malformation syndrome (OMIM:621379, 1/1)
- TNF: inherited susceptibility to asthma (OMIM:600807)
- TRAIP: Seckel syndrome 9 (OMIM:616777, 1/3)
- TRIM32: Bardet-Biedl syndrome (ORPHA:110, occasional)
- TTC8: Bardet-Biedl syndrome (ORPHA:110, occasional)
- UBAP2L: neurodevelopmental disorder with impaired language, behavioral abnormalities, and dysmorphic facies (OMIM:620494, 2/2)
- UFD1: 22q11.2 deletion syndrome (ORPHA:567, occasional)
- UNC13A: neurodevelopmental disorder with speech delay, movement abnormalities, and seizures (OMIM:621456, 1/1); neurodevelopmental disorder with hypotonia, epilepsy, and absent speech (OMIM:621455, 1/1)
- UNC45A: osteootohepatoenteric syndrome (OMIM:619377, 1/4)
- USP7: Hao-Fountain syndrome due to 16p13.2 microdeletion (ORPHA:500055, frequent)
- VPS51: pontocerebellar hypoplasia, type 13 (OMIM:618606, 1/1)
- WAC: Facial dysmorphism-developmental delay-behavioral abnormalities syndrome due to WAC point mutation (ORPHA:466950, occasional)
- WDPCP: Bardet-Biedl syndrome (ORPHA:110, occasional)
- WDR11 (WD repeat domain 11): intellectual developmental disorder, autosomal recessive 78 (OMIM:620237, 1/6)
- ZIC2: Microform holoprosencephaly (ORPHA:280200, occasional)
- ZNF699: DEGCAGS syndrome (OMIM:619488, 1/13)

Further genes annotated to more specific terms (1):
- FOCAD (focadhesin)
